Organism: Rattus norvegicus
Source: Gene Ontology annotations
Aspect: biological process
Evidence codes: IEA electronic annotation; IMP mutant phenotype; ISO sequence orthology

Genes annotated directly (4):
- Klf6 (KLF transcription factor 6): involved in, ISO
- Ppp3ca (protein phosphatase 3 catalytic subunit alpha): involved in, ISO
- Rock1 (Rho-associated coiled-coil containing protein kinase 1): involved in, ISO
- Rock2 (Rho-associated coiled-coil containing protein kinase 2): involved in, IMP (occurs in fibroblast of cardiac tissue; part of response to transforming growth factor beta) PMID:28679962; IEA; ISO

Further genes annotated to more specific terms (2):
- Mir106a (microRNA 106a)
- Mir17 (microRNA 17)

GO term: positive regulation of connective tissue replacement
Any process that activates or increases the frequency, rate or extent of connective tissue replacement.
Identifier: GO:1905205
Synonyms: up regulation of connective tissue replacement; up-regulation of connective tissue replacement; upregulation of connective tissue replacement
Parent terms: is a positive regulation of tissue remodeling; is a regulation of connective tissue replacement
Regulates: positively regulates connective tissue replacement
Child terms with annotated genes: positive regulation of connective tissue replacement involved in inflammatory response wound healing (2)
